Organism: Arabidopsis thaliana
Source: Gene Ontology annotations
Aspect: biological process
Evidence codes: IMP mutant phenotype

Genes annotated directly (1):
- nMAT1 (Intron maturase, type II family protein): acts upstream of or within, IMP PMID:22429648

GO term: Group III intron splicing
The splicing of Group III introns. This occurs by a ribozymic mechanism where the intron sequence forms a distinct 3D structure, characteristic of Group III introns, that is involved in catalyzing the splicing reactions, though protein factors are also required in vivo. Splicing occurs by a series of two transesterification reactions begun by a bulged adenosine residue within the intron sequence as the initiating nucleophile. The intron is excised as a lariat. Though very similar in structure and mechanism to Group II introns, Group III introns are smaller and more streamlined and the splice site consensus sequences are not as well conserved.
Identifier: GO:0000374
Parent terms: is a RNA splicing, via transesterification reactions with bulged adenosine as nucleophile
